Relations of Homo sapiens NFYA in curated interaction databases, through Pathway Commons

NFYA interacts with ACTN4 (BioGRID) [PMID 15364540]; APP (BioGRID) [PMID 21832049]; APPBP2 (IntAct/BioGRID/HPRD) [PMID 16189514, 19060904]; ATF2 (BioGRID) [PMID 21565167]; ATF6 (BioGRID) [PMID 11158310]; ATF6B (BioGRID) [PMID 11158310]; ATXN1 (IntAct/BioGRID) [PMID 32296183]; BANP (IntAct/BioGRID) [PMID 32296183]; BCAR1 (BioGRID) [PMID 33001583]; BRCA1 (BIND/BioGRID/HPRD) [PMID 11777930]; BROX (BioGRID) [PMID 33961781]; CCNA1 (BioGRID) [PMID 21930790]; CCNA2 (BioGRID) [PMID 12857729]; CDC25A (IntAct/BioGRID) [PMID 21988832]; CDC25C (BioGRID) [PMID 21930790]; CDK1 (BioGRID) [PMID 21930790]; CDK2 (BioGRID/HPRD) [PMID 12857729, 24407240]; CDKN1A (BioGRID) [PMID 24407240]; CEBPA (HPRD) [PMID 15150264]; CHMP4A (IntAct/BioGRID) [PMID 28514442, 33961781]; CREB1 (IntAct/BioGRID) [PMID 25609649]; CREBBP (BioGRID) [PMID 23908595]; CSNK2A1 (IntAct/BioGRID) [PMID 25416956, 29892012, 32296183]; CTNNB1 (BioGRID) [PMID 35831314]; DVL3 (IntAct/BioGRID) [PMID 32296183].
NFYA interacts with E2F6 (BioGRID) [PMID 23082233]; EIF2S2 (BioGRID) [PMID 35831314]; EIF4EBP2 (IntAct/BioGRID) [PMID 28514442, 33961781]; ELF1 (BioGRID) [PMID 9668064]; EP300 (BioGRID) [PMID 15647279, 16959611, 18815279, 21565167]; ESR1 (BioGRID) [PMID 26487511]; FTO (IntAct/BioGRID) [PMID 28514442, 33961781]; GTF2A1 (IntAct/BioGRID) [PMID 25416956, 31515488, 32296183]; HDAC1 (BioGRID) [PMID 15647279, 21565167]; HMGA1 (BioGRID/HPRD) [PMID 9388234]; HMGA2 (BioGRID) [PMID 35831314]; HMGCS1 (IntAct/BioGRID) [PMID 26186194, 28514442, 33961781]; HNF4A (BIND) [PMID 14988562]; HSPA4L (BioGRID) [PMID 35831314]; IKZF1 (HPRD) [PMID 12659632]; IPO5 (BioGRID) [PMID 35271311]; IRF9 (HPRD) [PMID 10441475]; IRGQ (IntAct/BioGRID) [PMID 26186194, 28514442, 33961781]; JUN (BioGRID/HPRD) [PMID 11903046, 21565167]; JUP (BioGRID) [PMID 35831314]; KAT2B (IntAct/BioGRID) [PMID 15647279, 16959611]; KPNB1 (HPRD) [PMID 15964792]; LASP1 (IntAct/BioGRID) [PMID 26186194, 28514442]; LIN28A (IntAct) [PMID 34816099]; LUC7L2 (IntAct/BioGRID) [PMID 25416956, 31515488, 32296183].
NFYA interacts with ME1 (IntAct/BioGRID) [PMID 26186194, 28514442]; MINK1 (BioGRID) [PMID 35271311]; MOV10 (BioGRID) [PMID 22658674]; NFYB (IntAct/BioGRID/HPRD) [PMID 8051128, 8754798, 9660784, 12857729, 15243141, 15831478 and 8 more]; NFYC (IntAct/BioGRID/HPRD) [PMID 8754798, 9660784, 12857729, 15243141, 20936779, 23332751 and 7 more]; NME2P1 (IntAct/BioGRID) [PMID 26186194, 28514442, 33961781]; NPM1 (BioGRID) [PMID 35831314]; NR5A1 (HPRD) [PMID 12730328]; NXF1 (BioGRID) [PMID 22658674, 35271311]; PAPOLG (IntAct/BioGRID) [PMID 20211142]; PARP1 (BioGRID) [PMID 35831314]; PDXP (BioGRID) [PMID 33961781]; PHAX (BioGRID) [PMID 35271311]; PKM (IntAct) [PMID 24606918]; POGZ (IntAct/BioGRID) [PMID 25416956, 32296183]; POLR2H (BioGRID) [PMID 35831314]; POU2F1 (BIND/IntAct/BioGRID/HPRD) [PMID 11777930, 32296183]; POU3F2 (BioGRID) [PMID 11311976]; PRKDC (BioGRID) [PMID 35831314]; PWP1 (IntAct/BioGRID) [PMID 20211142]; QRICH1 (IntAct/BioGRID) [PMID 32296183]; RARA (BioGRID) [PMID 35831314]; RPS6KA6 (BioGRID) [PMID 22939629]; SERPINB1 (IntAct/BioGRID) [PMID 28514442, 33961781]; SHMT2 (BioGRID) [PMID 22658674].
NFYA interacts with SMNDC1 (BioGRID) [PMID 35831314]; SP1 (BIND/BioGRID/HPRD) [PMID 10393239, 10446910, 15647279, 30392062]; SPI1 (BioGRID) [PMID 9668064]; SREBF2 (IntAct/BioGRID) [PMID 20936779]; SRF (BIND/BioGRID/HPRD) [PMID 10571058]; SRSF1 (IntAct/HPRD) [PMID 15243141]; STAT3 (BioGRID) [PMID 35831314]; SUB1 (HPRD) [PMID 9660784]; TAF11 (BioGRID) [PMID 11689552]; TAF12 (BioGRID) [PMID 11689552]; TAF6 (BioGRID) [PMID 11689552]; TCAF1 (IntAct/BioGRID) [PMID 21516116, 32296183]; TDG (BioGRID) [PMID 35831314]; TES (IntAct/BioGRID) [PMID 28514442, 33961781]; TLR9 (BioGRID) [PMID 30277474]; TOP1 (BioGRID) [PMID 35831314]; TOPBP1 (BioGRID) [PMID 21930790]; TP53 (IntAct/BioGRID/HPRD) [PMID 15831478, 16959611, 21930790, 23908595]; TP63 (BioGRID) [PMID 21150337]; TRIM5 (BioGRID) [PMID 35831314]; UAP1 (IntAct/BioGRID) [PMID 28514442, 33961781]; UBE2D2 (IntAct/BioGRID) [PMID 26186194, 28514442]; UBL5 (IntAct/BioGRID) [PMID 32296183]; USF1 (HPRD) [PMID 12791656]; USF2 (HPRD) [PMID 12791656].
NFYA interacts with VEZF1 (IntAct/BioGRID) [PMID 32296183]; XBP1 (BioGRID) [PMID 31387940]; XRCC5 (BioGRID) [PMID 35831314]; XRCC6 (BioGRID) [PMID 35831314]; ZC3H10 (IntAct/BioGRID) [PMID 21516116, 32296183]; ZHX1 (BIND/BioGRID) [PMID 10441475, 10571058]; ZHX2 (IntAct/HPRD) [PMID 12741956]; ZRANB1 (BioGRID) [PMID 35944360].
NFYA is in a complex with C1QBP (CORUM) [PMID 15243141]; LMNA (CORUM) [PMID 27793050]; NFYB (IntAct/CORUM) [PMID 14681455, 15243141]; NFYC (IntAct/CORUM) [PMID 14681455, 15243141].